# positive regulation of non-canonical NF-kappaB signal transduction

Organism: Macaca mulatta
Source: Gene Ontology annotations
Aspect: biological process
Evidence codes: IBA biological aspect of ancestor; IEA electronic annotation

Any process that activates or increases the frequency, rate or extent of the non-canonical NF-kappaB cascade.

Genes annotated directly: involved in, IEA (37):
- ACTN4 (actinin alpha 4)
- AGER (advanced glycosylation end-product specific receptor)
- AGO1 (argonaute RISC component 1)
- AGO3 (argonaute RISC catalytic component 3)
- APP (amyloid beta precursor protein)
- CCL19 (C-C motif chemokine ligand 19)
- DDX3X (DEAD-box helicase 3 X-linked)
- EIF2AK2 (eukaryotic translation initiation factor 2 alpha kinase 2)
- HAVCR2 (hepatitis A virus cellular receptor 2)
- IFI35 (interferon induced protein 35)
- IL18 (interleukin 18)
- IL18R1 (interleukin 18 receptor 1)
- IL1B (interleukin 1 beta)
- LAPTM5 (lysosomal protein transmembrane 5)
- MAP3K7 (mitogen-activated protein kinase kinase kinase 7)
- NLRP12 (NLR family pyrin domain containing 12)
- NMI (N-myc and STAT interactor)
- NOD1 (nucleotide binding oligomerization domain containing 1)
- NOD2 (nucleotide binding oligomerization domain containing 2)
- NR3C2 (nuclear receptor subfamily 3 group C member 2)
- PDCD4 (programmed cell death 4)
- PHB1 (prohibitin 1)
- PYCARD (PYD and CARD domain containing)
- RPS3 (ribosomal protein S3)
- SPHK1 (sphingosine kinase 1)
- TCIM (transcriptional and immune response regulator)
- TNF (tumor necrosis factor)
- TNFRSF11A (TNF receptor superfamily member 11a)
- TNFSF11 (TNF superfamily member 11)
- TNFSF14 (TNF superfamily member 14)
- TREM2 (triggering receptor expressed on myeloid cells 2)
- TRIM21 (tripartite motif containing 21)
- TRIM26 (tripartite motif containing 26)
- TRIM44 (tripartite motif containing 44)
- TRIM55 (tripartite motif containing 55)
- TRIM56 (tripartite motif containing 56)
- VCP (valosin containing protein)

Genes annotated directly: involved in, IBA (4):
SHARPIN, SASH1, A0A5F8A7I1, EDARADD

Genes annotated directly: involved in, IBA; IEA (4):
- RBCK1 (RANBP2-type and C3HC4-type zinc finger containing 1)
- C1QTNF4 (C1q and TNF related 4)
- LRRC19 (leucine rich repeat containing 19)
- TRIP6 (thyroid hormone receptor interactor 6)

Identifier: GO:1901224
Synonyms: activation of non-canonical NF-KB signaling; activation of noncanonical NF-kappaB signaling; activation of noncanonical nuclear factor kappaB (NF-kappaB) pathway; positive regulation of NIK/NF-kappaB cascade; positive regulation of NIK/NF-kappaB signaling; positive regulation of non-canonical NF-KB signaling
Parent terms: is a regulation of non-canonical NF-kappaB signal transduction; is a positive regulation of intracellular signal transduction
Regulates: positively regulates non-canonical NF-kappaB signal transduction
